Gene list: PBMC-L3-CD4+ Central Memory T 3
Species: Homo sapiens
Database: Enrichr library Azimuth 2023
Set type: marker genes of a cell type
Resource: https://azimuth.hubmapconsortium.org/

Genes (9):
- AQP3 (aquaporin 3 (Gill blood group))
- TNFRSF4 (TNF receptor superfamily member 4)
- PDE4D (phosphodiesterase 4D)
- HOPX (HOP homeobox)
- S100A4 (S100 calcium binding protein A4)
- LTB (lymphotoxin beta)
- ITGB1 (integrin subunit beta 1)
- TOB1 (transducer of ERBB2, 1)
- IL32 (interleukin 32)
